mammary epithelium
Rattus norvegicus, TISSUES (Jensen lab), knowledge channel; confidence from 1 to 5

The human breast epithelium is a branching ductal system composed of an inner layer of polarized luminal epithelial cells and an outer layer of myoepithelial cells that terminate in distally located terminal duct lobular units (TDLUs).

Identifier: BTO:0001430
Parent terms: is a breast epithelium
Aspect: BrendaTissueOBO

Genes annotated directly (1):
- Sgk1 (serum/glucocorticoid regulated kinase 1): confidence 4, UniProtKB-RC
